Factor: FOXD2 (forkhead box D2)
Species: Homo sapiens
Database: GTRD 20.06
Method: at least one ChIP-seq meta-cluster of the factor in the promoter, -1000 to +100 bp from the transcription start site

Bound genes (1379):
A2M-AS1, AAK1, ABCA2, ABCC11, ABCC4, ABHD10, ABHD17C, ABHD2, ABTB2, AC002310.2, AC004895.1, AC005785.1, AC006449.6, AC008443.4, AC008622.2, AC008875.1, AC009097.4, AC009163.7, AC009309.1, AC009403.2, AC009495.3, AC010271.2, AC010735.2, AC010976.1, AC012358.3,
AC013565.3, AC017083.1, AC020659.2, AC021016.3, AC022098.2, AC023302.1, AC027449.1, AC068580.1, AC073957.1, AC080013.5, AC090527.3, AC092941.1, AC092941.2, AC104662.2, AC106028.2, AC106028.4, AC110285.5, AC110285.6, AC114271.1, AC121338.2, AC135048.3, AC243585.2, ACAA2, ACAP3, ACOXL,
ACP1, ACSL1, ACTB, ACTN4, ACTR2, ADGRE2, ADGRV1, ADISSP, ADPRM, AF129408.1, AFAP1L1, AFG2A, AGAP2-AS1, AGL, AGPS-DT, AGR2, AGR3, AHNAK, AK3, AL033528.2, AL138762.1, AL157400.5, AL157888.1, AL354919.2, AL358072.1,
AL450344.3, AL513211.1, AL590714.1, AL627171.1, AL645608.1, AL731577.2, AL732314.6, ALDH1A3-AS1, ALDH3A2, ALG5, ALOX12B, ALOXE3, AMZ2, ANAPC13, ANAPC7, ANGEL2, ANKHD1, ANKHD1-DT, ANKHD1-EIF4EBP3, ANKMY2, ANKRD10, ANKRD37, ANKRD63, ANLN, ANXA4,
AP001363.2, AP001437.1, AP004609.3, AP1AR, AP1G1, AP2B1, AP2S1, AP4M1, AP4S1, AP5S1, APEH, APEX1, APH1A, APH1B, ARAP1, ARF1, ARF4, ARF5, ARHGAP27, ARHGAP5, ARHGDIA, ARHGEF3, ARID2, ARL6IP4, ARL8B,
ARPC1A, ARPC5L, ARRDC3, ARRDC3-AS1, ARSK, ASH1L, ASNSD1, ASTILCS, ATAD2B, ATE1, ATG4B, ATIC, ATN1, ATP5ME, ATP5PD, ATP6V0C, ATP6V1E2, AUP1, AVPI1, AZI2, AZIN1, BACE2, BANP, BAP1, BBIP1,
BBOF1, BBS2, BCAT2, BCCIP, BEGAIN, BICD2, BLM, BLOC1S6, BMI1, BMP2K, BOD1, BRAT1, BRCA1, BRD9, BRPF1, BTN3A2, BUB1, BZW2, C10orf95-AS1, C15orf61, C19orf12, C19orf38, C1GALT1, C6orf141, CACNB2,
CAMLG, CAMTA1, CAPN1, CAPN1-AS1, CAPRIN2, CAPS2, CAPZB, CASC11, CATIP-AS1, CCDC163, CCDC171, CCDC59, CCDC71, CCDC78, CCDC87, CCDC88C, CCNF, CCS, CCT4, CCT6A, CCT6P1, CCZ1P1, CD101-AS1, CD44, CD9,
CDC42BPA, CDC42SE1, CDC73, CDCA2, CDK12, CDK13, CDK5RAP1, CDK8, CELSR3, CEMIP, CENPL, CENPQ, CENPT, CEP135, CEP63, CEP83, CEP83-DT, CES2, CFAP20DC, CFDP1, CFL1, CHCHD10, CHCHD4, CHKB, CHKB-DT,
CHLSN, CHRNA7, CHTOP, CIAO2B, CIB2, CINP, CISD3, CITED2, CKAP2, CLCN6, CLDN4, CLDN7, CLN3, CLN5, CLNS1A, CLPX, CLTA, CLUH, CNIH1, CNPPD1, CNTFR, CNTROB, COA6, COA6-AS1, COBLL1,
COG5, COIL, COL17A1, COL6A4P1, COLGALT1, COMMD1, COMMD9, COPS5, COPS7A, CORO7, COX19, COX5B, CPSF4, CRACR2B, CRAT, CREB3, CREBZF, CRELD1, CRTC3-AS1, CRYBA2, CRYZL1, CS, CSDE1, CSPP1, CSRNP2,
CTBP2, CTDSP1, CTNND1, CTSO, CUL2, CUL5, CXCL2, CYSRT1, DAB2IP, DAG1, DAPK1, DARS1-AS1, DARS2, DAZAP2, DBF4, DBI, DCAF17, DCAF4, DCLRE1B, DCTD, DCTN2, DCTN6, DCTN6-DT, DCUN1D5, DCXR,
DCXR-DT, DDX21, DDX31, DDX39A, DDX3X, DDX50, DDX51, DDX6, DESI1, DGAT2, DGAT2-DT, DGCR8, DGKA, DHDDS, DHPS, DHX36, DHX8, DIP2A, DIS3L, DIXDC1, DLGAP1-AS6, DMTF1-AS1, DNAJA3, DNAJA4, DNAJA4-DT,
DNAJB1, DNAJB12, DNAJB9, DNAJC10, DNAJC21, DNAJC27, DNAJC27-AS1, DNAJC4, DNAJC9-AS1, DNLZ, DOCK8, DOLK, DPP8, DRAM1, DRC8, DST, DUS3L, DUS4L, DUSP23, DUSP5, DUSP6, DVL2, DYNC2I1, DYRK1A, E2F8,
E4F1, EAF2, EED, EFHC1, EHF, EIF2AK1, EIF3F, EIF3J-DT, EIF3K, EIF3M, EIF4ENIF1, ELMO3, ELMOD2, EMC4, EMC6, EMC8, EMILIN2, EML6, EMP1, ENOPH1, ENSG00000137843, ENSG00000158169, ENSG00000170919, ENSG00000176124, ENSG00000186854,
ENSG00000188223, ENSG00000196295, ENSG00000197182, ENSG00000197536, ENSG00000203321, ENSG00000203497, ENSG00000203804, ENSG00000214900, ENSG00000223734, ENSG00000223813, ENSG00000224043, ENSG00000224157, ENSG00000224647, ENSG00000225173, ENSG00000225511, ENSG00000225978, ENSG00000227036, ENSG00000227799, ENSG00000229155, ENSG00000229970, ENSG00000230658, ENSG00000231304, ENSG00000232298, ENSG00000232874, ENSG00000233396,
ENSG00000233547, ENSG00000235280, ENSG00000235354, ENSG00000236848, ENSG00000237436, ENSG00000244036, ENSG00000244239, ENSG00000245552, ENSG00000246334, ENSG00000246560, ENSG00000247199, ENSG00000247844, ENSG00000250222, ENSG00000252139, ENSG00000253320, ENSG00000253390, ENSG00000253618, ENSG00000254333, ENSG00000255145, ENSG00000255823, ENSG00000255835, ENSG00000256966, ENSG00000257135, ENSG00000257155, ENSG00000257303,
ENSG00000257800, ENSG00000258404, ENSG00000258446, ENSG00000258655, ENSG00000258674, ENSG00000258689, ENSG00000259066, ENSG00000259826, ENSG00000260170, ENSG00000260281, ENSG00000260493, ENSG00000260526, ENSG00000260874, ENSG00000261029, ENSG00000261220, ENSG00000261717, ENSG00000261832, ENSG00000261886, ENSG00000262302, ENSG00000262633, ENSG00000265028, ENSG00000266933, ENSG00000267002, ENSG00000267059, ENSG00000267340,
ENSG00000270562, ENSG00000271784, ENSG00000271853, ENSG00000272081, ENSG00000272146, ENSG00000272195, ENSG00000272502, ENSG00000272525, ENSG00000272562, ENSG00000272657, ENSG00000272677, ENSG00000273015, ENSG00000274915, ENSG00000275559, ENSG00000276089, ENSG00000277830, ENSG00000278144, ENSG00000279605, ENSG00000279754, ENSG00000279799, ENSG00000281348, ENSG00000281501, ENSG00000283208, ENSG00000283563, ENTPD4,
ENTR1, EPB41L4A, EPB41L5, EPS8, EXO1, EXOSC3, EXOSC7, EXOSC8, EZH1, FAAP100, FAAP20, FADD, FADS1, FADS2, FAF2, FAHD1, FAM131B, FAM131B-AS2, FAM156A, FAM174C, FAM221A, FANCA, FANCI, FARSA, FBXL18,
FBXO31, FBXO38, FBXO7, FBXW9, FCHO2, FGD6, FKBP11, FKBP5, FKTN-AS1, FLNC-AS1, FLVCR1, FLVCR1-DT, FOSL2, FOXA2, FOXJ2, FOXM1, FOXP1, FRG1HP, FRMD4B, FUT4, FUZ, FXYD3, GAB2, GALNS, GALNT10,
GALNT3, GATA2, GATD1-DT, GBA2, GCA, GCC1, GFER, GFM2, GGCTP1, GGNBP2, GID8, GLB1, GLT8D2, GNA13, GNB2, GNPTAB, GOLGA5, GOSR1, GOSR2, GPBP1L1, GPHN, GPNMB, GPRC5D-AS1, GRHL3, GRHPR,
GRK4, GRK6, GRPEL1, GTF3C2, GTF3C4, GTF3C6, GUF1, H2AX, H2AZ2, H2AZ2-DT, H2BC26, H2BC9, H3-3A, H3C12, H3C7, HACD3, HAGH, HAGHL, HAR1B, HCFC2, HCN3, HDAC1, HDAC10, HDGF, HECTD4,
HERC6, HIPK3, HIRA, HIRIP3, HM13, HMGB1, HMGB2, HMGN1, HMGN4, HMOX2, HNF4G, HNRNPD, HNRNPDL, HNRNPL, HNRNPUL1, HNRNPUL2, HNRNPUL2-BSCL2, HOXA10, HOXA10-AS, HOXA13, HOXA9, HRAS, HROB, hsa-mir-423, HSP90AB1,
HSPA4, HSPA5, HSPA9, HTRA2, HYAL3, ICE1, IDI1, IDNK, IFIH1, IFT122, IFT88, IGF2BP3, IGFL4, IL20RA, IMMT, IMPACT, INCA1, INO80D, INO80E, INSIG1, INSIG1-DT, IP6K2, IPO4, IQCB1, IQCH-AS1,
IRF2BP2, IRF6, ISG15, ISOC2, ISY1, ISY1-RAB43, ITGA3, ITGA6, ITGAV, ITGB5, ITGB8, ITSN1, IZUMO4, JARID2, JKAMP, JMJD4, JMJD7, JMJD7-PLA2G4B, KALRN, KANK1, KANSL1, KAT5, KATNA1, KCMF1, KCNC4,
KCNC4-DT, KCNK1, KCTD2, KCTD3, KCTD9, KDM5B, KDM6B, KIAA1328, KIF22, KIF23-AS1, KIF3A, KIF9, KLC2, KLF6, KLF7, KLHDC1, KLHDC2, KLHL18, KLHL35, KLHL7, KLHL8, KMT5C, KNL1, KRT8, KTN1,
L3HYPDH, LAMA3, LAMB2, LAMC2, LAMP1, LAMTOR4, LAPTM4A, LARP1, LIMD1, LIMS1, LIN9, LINC-PINT, LINC00112, LINC00479, LINC00974, LINC01342, LINC01703, LINC01852, LINC02028, LINC02352, LINC02453, LINC02846, LINC03235, LIPT2, LMNTD2,
LNCOC1, LOC100287290, LOC101927259, LOC105370103, LOC105371430, LOC105372165, LOC107984643, LOC124900562, LOC124903667, LONP2, LPCAT3, LPP-AS2, LRATD2, LRIG2, LRIG2-DT, LRP2BP, LRP3, LRRC1, LRRC14, LRRC56, LRRK1, LSS, LTAP1, LTBP3, LTC4S,
LY75, LY75-CD302, LYRM2, LYSET, MAML3, MAN1A2, MANF, MAP1LC3B, MAP3K14, MAP4K1, MAPDA, MAPK14, MARS2, MATCAP2, MBD4, MCF2L, MCM3AP-AS1, MCM7, MCOLN1, MDN1, MEF2D, METTL25, METTL3, METTL6, METTL8,
MFSD1, MHENCR, MIR153-1, MIR194-2HG, MIR3190, MIR3197, MIR3613, MIR4512, MIR4665, MIR5787, MIR584, MIR6853, MIR762HG, MITD1, MKLN1-AS, MKS1, MMACHC, MMP11, MOB3A, MON2, MPLKIP, MPZL1, MRGBP, MRM3, MROH8,
MRPL1, MRPL15, MRPL30, MRPL36, MRPL40, MRPS2, MRPS23, MRPS27, MRPS6, MSMO1, MST1, MTA2, MTG2, MTHFD2L, MTHFR, MTMR11, MUS81, MXD3, MYBBP1A, MYH10, MYO10, MYO19, MYO5C, MYO9A, MYORG,
NAA25, NAA80, NACA, NADK, NAGA, NAPEPLD, NAPRT, NASP, NBR1, NCOR1, NDRG2, NDRG3, NDST1, NDUFA10, NDUFA13, NDUFA5, NDUFAF4, NDUFB9, NDUFS3, NEAT1, NEDD4L, NEIL3, NEK8, NEK9, NEMF,
NEMP2, NEMP2-DT, NEPRO-AS1, NETO2, NEURL4, NFE2L2, NFIB, NFKBIA, NFU1, NLE1, NMD3, NME1, NME1-NME2, NMRAL1, NOC4L, NOP14, NORAD, NOSIP, NPDC1, NR2F2, NRP2, NSA2, NSMCE2, NSRP1, NUB1,
NUBPL, NUCB2, NUDCD2, NUDT22, NUDT6, NUP188, NUP98, NUTF2, NXT1, OAT, OCLN, ODC1, OLMALINC, ONECUT2, OPA3, OPLAH, ORC6, OSBPL9, OSGEP, OXSR1, PAAF1, PAK6-AS1, PALD1, PANK1, PARP16,
PARVB, PCBD2, PCBP1-AS1, PCDH1, PCIF1, PCYT1A, PDCD5, PDCD7, PDE4D, PDHB, PELATON, PELO-AS1, PELP1, PELP1-DT, PFDN4, PFKFB3, PGAM1, PGRMC2, PHF3, PHF5A, PHF7, PICART1, PIERCE1, PIF1, PIK3C2A,
PIK3R2, PIMREG, PIWIL4, PKNOX1, PLA2G2A, PLA2G6, PLEK2, PLEKHG2, PLEKHG3, PLEKHJ1, PLK4, PLSCR4, PMPCA, PMS2CL, PNMT, PNPLA3, PNPLA6, PNPLA8, POC5, POLB, POLD3, POLM, POLR1B, POLR2L, PPIEL,
PPIL6, PPP1R35, PPP1R35-AS1, PPP2R3B, PPP2R5B, PPP3R1, PPP4R3B, PPP4R3B-DT, PRC1, PRCC, PRDM1, PRDM11, PRDX5, PRELID3A, PRKAG2, PRMT9, PRR12, PRR15, PRR7, PSAT1, PSD, PSEN1, PSENEN, PSMB7, PSMC2,
PSMC3IP, PSMD14, PSMD14-DT, PSMG1, PSPH, PSTPIP2, PTCD1, PTMA, PTPA, PTPMT1, PTPRA, PTPRB, PTPRG, PTS, PUF60, PUM2, PUSL1, PVT1, PXN-AS1, PXYLP1, PYCR2, PYM1, QPCTL, R3HDM2, R3HDM2-DT,
RAB1A, RAB40C, RABGGTB, RACGAP1, RAD23A, RAD51, RAD51-AS1, RAD51AP2, RAD52, RALB, RANBP2, RANBP3, RANBP3-DT, RARA, RASA1, RASSF1, RASSF1-AS1, RASSF7, RAVER1, RBBP4, RBBP8, RBL2, RBM22, RBM27, RBM27-POU4F3,
RBM33-DT, RBM34, RBM6, RCC1, RCN1, REPIN1, RER1, RETREG2, REX1BD, REXO4, RFX1, RHEB, RHOQ, RHOT2, RILP, RIMOC1, RMC1, RMDN1, RMP64, RN7SKP193, RN7SL2, RN7SL3, RNF123, RNF13, RNF130,
RNF217, RNF217-AS1, RNF32, RNH1, RNU2-2, RNU5A-1, RNU5E-6P, RNU6-7, RNU6-728P, RNU7-27P, RO60, RPL23A, RPL32, RPL7L1, RPLP0, RPN2, RPS14, RPS18, RPS23, RPS3, RPS6KB1, RRM2, RRP12, RTKN, RTN4,
RUSC2, RUSF1, RUSF1-DT, S100PBP, SATB2-AS1, SCAMP2, SCARB1, SCARB2, SCFD1, SCNN1A, SCRIB, SDCBP2, SEC22C, SEC61G, SEC61G-DT, SECISBP2, SEH1L, SENP6, SENP8, SEPTIN2, SEPTIN9-DT, SERP1, SERPINB8, SESN1, SESN3,
SET, SETD1A, SF3A2, SGK2, SGO1, SH2D5, SH2D7, SH3PXD2A-AS1, SH3PXD2B, SH3RF1, SH3TC2, SH3TC2-DT, SH3YL1, SHOC2, SIPA1L3, SKIC3, SKIDA1, SLC11A2, SLC12A8, SLC12A9, SLC16A13, SLC16A9, SLC18B1, SLC1A5, SLC25A39,
SLC25A6, SLC26A11, SLC2A8, SLC33A1, SLC33A2, SLC35C1, SLC36A1, SLC38A4-AS1, SLC38A6, SLC3A2, SLC41A2, SLC46A1, SLC4A7, SLC5A3, SLC60A2, SLC60A2-DT, SLC7A6, SLCO4A1, SLF2, SLTM, SMAD1, SMARCA4, SMARCAD1, SMARCAD1-DT, SMC2,
SMPD2, SMPDL3A, SMYD5, SNAP47, SNHG21, SNHG3, SNHG5, SNIP1, SNORA24B, SNORA7A, SNORD13, SNORD15A, SNORD42B, SNRNP200, SNRPD2, SNRPD3, SNX4, SOCS3, SPC24, SPPL3, SPRY1, SRD5A3-AS1, SRI, SSC4D, SSH3,
SSPN-AS1, SSU72-AS1, ST3GAL1, ST3GAL4, STARD10, STARD7, STEAP1, STPG4, STRIP1, STT3B, STX10, STX4, SUCLG1, SUGCT, SULT1A1, SUPT16H, SUPT3H, SYMPK, SYN2, SYNCRIP, SYNJ2, SYNRG, TAB2, TACC1, TACC3,
TAF10, TAF5L, TAF7, TAGLN2, TATDN1, TBC1D8, TBK1, TECPR2, TEDC2, TEDC2-AS1, TENT4A, TESK1, TEX264, TFAP2A, TFR2, THAP4, THAP5, THEM6, THUMPD1, THUMPD3-AS1, TINAGL1, TLN1, TM2D1, TM4SF1, TM4SF1-AS1,
TM9SF1, TMBIM6, TMC6, TMCO1, TMCO4, TMED1, TMEM109, TMEM117, TMEM131, TMEM134, TMEM147, TMEM147-AS1, TMEM165, TMEM167B, TMEM170A, TMEM175, TMEM18, TMEM200A, TMEM200B, TMEM219, TMEM223, TMEM268, TMEM52, TMEM62, TMEM69,
TMPPE, TMSB10, TMUB1, TMX1, TMX2, TMX2-CTNND1, TNFRSF10D, TNFSF9, TNKS, TNPO1, TNPO3, TNS3, TOLLIP, TOMM5, TOR1B, TPGS2, TPI1, TPI1P2, TPM4, TPP2, TPRN, TPT1, TRAF4, TRAM2, TRAM2-AS1,
TRAP1, TRAPPC1, TRAPPC5, TRAPPC9, TRIM35, TRIM4, TRIM62, TRIP13, TRIP6, TRMT112, TRMT2A, TRMT5, TRMT61A, TRMU, TRPT1, TSLIG1, TSN, TSNAX, TSNAX-DISC1, TSNAX-DT, TSPAN4, TSPO, TSSK6, TTC41P, TTC9C,
TTF2, TTI2, TTPAL, TUBB, TUBB4B, TUBD1, TUBGCP6, TXNDC11, TXNDC5, TXNL4A, TXNRD2, TYK2, TYW2, U2AF1L4, UBAP2L, UBE2D2, UBE2D3, UBE2H, UBE2M, UBQLN1, UBQLN1-AS1, UBXN2A, UCHL5, ULK3, UNC13D,
UQCR11, UROS, USF1, USF3, USP21, USP22, USP47, VCP, VDAC2, VEGFA, VEZT, VOPP1, VPS35, VPS37C, VPS52, VTRNA1-2, WASHC2C, WASHC2FP, WASHC5, WASL, WDR11, WDR11-DT, WDR27, WDR35, WDR35-DT,
WDR37, WDR43, WDR48, WDR74, WDR75, WDR87, WEE1, WWP2, XRCC6, XYLT2, YAP1, YARS1, YIPF7, YTHDC1, YWHAB, YWHAZ, Y_RNA, ZBED4, ZBTB1, ZBTB25, ZC3H4, ZCWPW2, ZDHHC21, ZDHHC3, ZDHHC8BP,
ZFAS1, ZFP36, ZFP90, ZMAT5, ZNF138, ZNF165, ZNF280D, ZNF3, ZNF367, ZNF407-AS1, ZNF436, ZNF436-AS1, ZNF48, ZNF581, ZNF621, ZNF629, ZNF639, ZNF646, ZNF668, ZNF688, ZNF70, ZNF76, ZNF767P, ZNF768, ZNF770,
ZNF775, ZNRF2, ZYX, ZZZ3
